cortical actin cytoskeleton
Xenopus tropicalis, Gene Ontology annotations

The portion of the actin cytoskeleton, comprising filamentous actin and associated proteins, that lies just beneath the plasma membrane.

Identifier: GO:0030864
Parent terms: is a cortical cytoskeleton; part of actin cytoskeleton
Child terms with annotated genes: actomyosin contractile ring (2); spectrin (4); terminal web (2)
Aspect: cellular component
Evidence codes: IBA biological aspect of ancestor; IEA electronic annotation

Genes annotated directly (1):
- sptbn1 (spectrin, beta, non-erythrocytic 1): located in, IEA | is active in, IBA

Genes annotated directly: is active in, IBA (29):
hip1r, gmfb, shroom2, actn1, actn3, dbn1, LOC101734770, capzb, sptbn4, myrip, sptbn2, sptb, shroom4, gmfg, cotl1, cttn, hip1, actn4, shroom1, llgl1, mlph, LOC100494783, actn2, hcls1, sptan1,
sptbn5, dbnl, llgl2, shroom3

Further genes annotated to more specific terms (3):
anln, rtkn, vcl
